Organism: Homo sapiens
Source: Enrichr library HuBMAP ASCTplusB augmented 2022
Set type: marker genes of a cell type
Resource: https://hubmapconsortium.github.io/ccf-asct-reporter/

Genes (103):
- ACACB (acetyl-CoA carboxylase beta)
- ACVR2B (activin A receptor type 2B)
- ADCY1 (adenylate cyclase 1)
- AP000347.2
- AP3B2 (adaptor related protein complex 3 subunit beta 2)
- AP4S1 (adaptor related protein complex 4 subunit sigma 1)
- APOL4 (apolipoprotein L4)
- ARHGAP44 (Rho GTPase activating protein 44)
- ARHGEF9 (Cdc42 guanine nucleotide exchange factor 9)
- ARID3B (AT-rich interaction domain 3B)
- ASGR1 (asialoglycoprotein receptor 1)
- ASRGL1 (asparaginase and isoaspartyl peptidase 1)
- ATP1B2 (ATPase Na+/K+ transporting subunit beta 2)
- ATP6AP1L (ATPase H+ transporting accessory protein 1 like (pseudogene))
- BSN (bassoon presynaptic cytomatrix protein)
- CCDC180 (coiled-coil domain containing 180)
- CCDC40 (coiled-coil domain 40 molecular ruler complex subunit)
- CCDC88B (coiled-coil and HOOK domain protein 88B)
- CECR2 (CECR2 histone acetyl-lysine reader)
- CHGA (chromogranin A)
- CLCN2 (chloride voltage-gated channel 2)
- CPAMD8 (C3 and PZP like alpha-2-macroglobulin domain containing 8)
- CYB5R5 (cytochrome b5 reductase 5 (putative))
- DOCK3 (dedicator of cytokinesis 3)
- DRC3 (dynein regulatory complex subunit 3)
- EFR3B (EFR3 homolog B)
- FAM47E (family with sequence similarity 47 member E)
- FAM78B (family with sequence similarity 78 member B)
- FBXO24 (F-box protein 24)
- FN3K (fructosamine 3 kinase)
- GARNL3 (GTPase activating Rap/RanGAP domain like 3)
- GDPD1 (glycerophosphodiester phosphodiesterase domain containing 1)
- GIPR (gastric inhibitory polypeptide receptor)
- GNG7 (G protein subunit gamma 7)
- GPC2 (glypican 2)
- GRK3 (G protein-coupled receptor kinase 3)
- HYKK (hydroxylysine kinase)
- IBA57 (iron-sulfur cluster assembly factor IBA57)
- IPO5P1 (importin 5 pseudogene 1)
- KCNAB3 (potassium voltage-gated channel subfamily A regulatory beta subunit 3)
- KCNB1 (potassium voltage-gated channel subfamily B member 1)
- KCNJ14 (potassium inwardly rectifying channel subfamily J member 14)
- KLHL3 (kelch like family member 3)
- KRT20 (keratin 20)
- L3MBTL1 (L3MBTL histone methyl-lysine binding protein 1)
- MAGIX (MAGI family member, X-linked)
- MAPK8IP2 (mitogen-activated protein kinase 8 interacting protein 2)
- MAPT (microtubule associated protein tau)
- MTARC1 (mitochondrial amidoxime reducing component 1)
- MYORG (myogenesis regulating glycosidase)
- NKD1 (NKD inhibitor of Wnt signaling pathway 1)
- NRIP2 (nuclear receptor interacting protein 2)
- PDZD7 (PDZ domain containing 7)
- PLCXD1 (phosphatidylinositol specific phospholipase C X domain containing 1)
- POLR1HASP (POLR1H antisense, pseudogene)
- RALGPS1 (Ral GEF with PH domain and SH3 binding motif 1)
- RDH13 (retinol dehydrogenase 13)
- RENBP (renin binding protein)
- RGMA (repulsive guidance molecule BMP co-receptor a)
- RND2 (Rho family GTPase 2)
- RP11-10O17.1
- RP11-726G1.1
- RP3-449O17.1
- RPS6KL1 (ribosomal protein S6 kinase like 1)
- RSKR (ribosomal protein S6 kinase related)
- SCAND2P (SCAN domain containing 2 pseudogene)
- SCN3B (sodium voltage-gated channel beta subunit 3)
- SEC14L5 (SEC14 like lipid binding 5)
- SEMA4G (semaphorin 4G)
- SEPTIN4 (septin 4)
- SFI1 (SFI1 centrin binding protein)
- SHF (Src homology 2 domain containing F)
- SLC25A45 (solute carrier family 25 member 45)
- SLC29A4 (solute carrier family 29 member 4)
- SLC2A11 (solute carrier family 2 member 11)
- SLC30A2 (solute carrier family 30 member 2)
- SOX13 (SRY-box transcription factor 13)
- SPIRE2 (spire type actin nucleation factor 2)
- SSUH2 (ssu-2 homolog)
- STAG3 (STAG3 cohesin complex component)
- STAG3L5P (STAG3 cohesin complex component like 5, pseudogene)
- STARD9 (StAR related lipid transfer domain containing 9)
- STKLD1 (serine/threonine kinase like domain containing 1)
- SYP (synaptophysin)
- TBC1D30 (TBC1 domain family member 30)
- TFAP4 (transcription factor AP-4)
- TYRO3 (TYRO3 protein tyrosine kinase)
- UBAP1L (ubiquitin associated protein 1 like)
- UNC80 (unc-80 subunit of NALCN channel complex)
- USP49 (ubiquitin specific peptidase 49)
- ZBTB3 (zinc finger and BTB domain containing 3)
- ZBTB46 (zinc finger and BTB domain containing 46)
- ZNF169 (zinc finger protein 169)
- ZNF19 (zinc finger protein 19)
- ZNF385C (zinc finger protein 385C)
- ZNF517 (zinc finger protein 517)
- ZNF554 (zinc finger protein 554)
- ZNF589 (zinc finger protein 589)
- ZNF713 (zinc finger protein 713)
- ZNF785 (zinc finger protein 785)
- ZNF789 (zinc finger protein 789)
- ZNF8 (zinc finger protein 8)
- ZSCAN2 (zinc finger and SCAN domain containing 2)

Gene set: Merkel cell - Skin
